# regulation of the force of heart contraction by cardiac conduction

Organism: Homo sapiens
Source: Gene Ontology annotations
Aspect: biological process
Evidence codes: IMP mutant phenotype

A cardiac conduction process that modulates the extent of heart contraction, changing the force with which blood is propelled.

Genes annotated directly (1):
- SLC9A1 (solute carrier family 9 member A1): involved in, IMP PMID:21359875

Identifier: GO:0086092
Parent terms: is a regulation of the force of heart contraction; is a cardiac conduction
